Organism: Homo sapiens
Source: miEAA, NPInter mature

microRNAs (77):
- hsa-miR-1178-3p
- hsa-miR-1228-3p
- hsa-miR-1236-3p
- hsa-miR-1252-5p
- hsa-miR-1275
- hsa-miR-141-3p
- hsa-miR-149-3p
- hsa-miR-150-3p
- hsa-miR-15a-3p
- hsa-miR-15b-3p
- hsa-miR-16-1-3p
- hsa-miR-186-3p
- hsa-miR-1909-3p
- hsa-miR-1912-3p
- hsa-miR-1914-3p
- hsa-miR-195-3p
- hsa-miR-199a-3p
- hsa-miR-199b-3p
- hsa-miR-2110
- hsa-miR-214-3p
- hsa-miR-222-3p
- hsa-miR-2278
- hsa-miR-23a-3p
- hsa-miR-23b-3p
- hsa-miR-25-3p
- hsa-miR-27a-3p
- hsa-miR-27b-3p
- hsa-miR-2861
- hsa-miR-30b-3p
- hsa-miR-3125
- hsa-miR-3126-3p
- hsa-miR-3138
- hsa-miR-3148
- hsa-miR-3150a-3p
- hsa-miR-3153
- hsa-miR-3157-5p
- hsa-miR-3163
- hsa-miR-3175
- hsa-miR-326
- hsa-miR-329-3p
- hsa-miR-330-3p
- hsa-miR-337-3p
- hsa-miR-361-3p
- hsa-miR-362-3p
- hsa-miR-363-3p
- hsa-miR-365a-3p
- hsa-miR-377-3p
- hsa-miR-424-3p
- hsa-miR-425-3p
- hsa-miR-4268
- hsa-miR-4270
- hsa-miR-4271
- hsa-miR-4278
- hsa-miR-4313
- hsa-miR-449c-3p
- hsa-miR-497-3p
- hsa-miR-505-3p
- hsa-miR-514a-3p
- hsa-miR-514b-3p
- hsa-miR-532-3p
- hsa-miR-542-3p
- hsa-miR-548d-3p
- hsa-miR-548x-3p
- hsa-miR-553
- hsa-miR-583
- hsa-miR-591
- hsa-miR-593-3p
- hsa-miR-603
- hsa-miR-625-3p
- hsa-miR-637
- hsa-miR-663a
- hsa-miR-6838-5p
- hsa-miR-761
- hsa-miR-769-3p
- hsa-miR-877-3p
- hsa-miR-939-5p
- hsa-miR-941

microRNA set: PPP2R1A
